mitochondrial morphology: abnormal (doxycycline)
Saccharomyces cerevisiae S288C, Saccharomyces Genome Database phenotype annotations

Parent terms: is a mitochondrial morphology: abnormal

Genes whose perturbation gives this phenotype (119):
- ARC35 (Arc35p): repressible, systematic mutation set, Tet-regulated essential ORF strain collection; doxycycline represses expression PMID:16135527
- ARC40 (Arc40p): repressible, systematic mutation set, Tet-regulated essential ORF strain collection; doxycycline represses expression PMID:16135527
- ARP2 (actin-related protein 2): repressible, systematic mutation set, Tet-regulated essential ORF strain collection; doxycycline represses expression PMID:16135527
- ARP7 (Arp7p): repressible, systematic mutation set, Tet-regulated essential ORF strain collection; doxycycline represses expression PMID:16135527
- ASK1 (Ask1p): repressible, systematic mutation set, Tet-regulated essential ORF strain collection; doxycycline represses expression PMID:16135527
- BFR2 (rRNA-processing protein BFR2): repressible, systematic mutation set, Tet-regulated essential ORF strain collection; doxycycline represses expression PMID:16135527
- CCT4 (chaperonin-containing T-complex subunit CCT4): repressible, systematic mutation set, Tet-regulated essential ORF strain collection; doxycycline represses expression PMID:16135527
- CCT6 (chaperonin-containing T-complex subunit CCT6): repressible, systematic mutation set, Tet-regulated essential ORF strain collection; doxycycline represses expression PMID:16135527
- CDC34 (SCF E2 ubiquitin-protein ligase catalytic subunit CDC34): repressible, systematic mutation set, Tet-regulated essential ORF strain collection; doxycycline represses expression PMID:16135527
- CDC37 (Hsp90 co-chaperone CDC37): repressible, systematic mutation set, Tet-regulated essential ORF strain collection; doxycycline represses expression PMID:16135527
- CDC43 (protein geranylgeranyltransferase type I subunit CDC43): repressible, systematic mutation set, Tet-regulated essential ORF strain collection; doxycycline represses expression PMID:16135527
- CDC53 (cullin CDC53): repressible, systematic mutation set, Tet-regulated essential ORF strain collection; doxycycline represses expression PMID:16135527
- CEP3 (Cep3p): repressible, systematic mutation set, Tet-regulated essential ORF strain collection; doxycycline represses expression PMID:16135527
- COF1 (cofilin): repressible, systematic mutation set, Tet-regulated essential ORF strain collection; doxycycline represses expression PMID:16135527
- CSE1 (importin-alpha export receptor): repressible, systematic mutation set, Tet-regulated essential ORF strain collection; doxycycline represses expression PMID:16135527
- DFR1 (dihydrofolate reductase): repressible, systematic mutation set, Tet-regulated essential ORF strain collection; doxycycline represses expression PMID:16135527
- DIB1 (U4/U6-U5 snRNP complex subunit DIB1): repressible, systematic mutation set, Tet-regulated essential ORF strain collection; doxycycline represses expression PMID:16135527
- DPM1 (dolichyl-phosphate beta-D-mannosyltransferase): repressible, systematic mutation set, Tet-regulated essential ORF strain collection; doxycycline represses expression PMID:16135527
- DSL1 (Dsl1p): repressible, systematic mutation set, Tet-regulated essential ORF strain collection; doxycycline represses expression PMID:16135527
- ERG1 (squalene monooxygenase): repressible, systematic mutation set, Tet-regulated essential ORF strain collection; doxycycline represses expression PMID:16135527
- ERG10 (acetyl-CoA C-acetyltransferase): repressible, systematic mutation set, Tet-regulated essential ORF strain collection; doxycycline represses expression PMID:16135527
- ERG12 (mevalonate kinase): repressible, systematic mutation set, Tet-regulated essential ORF strain collection; doxycycline represses expression PMID:16135527
- ERG13 (hydroxymethylglutaryl-CoA synthase): repressible, systematic mutation set, Tet-regulated essential ORF strain collection; doxycycline represses expression PMID:16135527
- ERG25 (methylsterol monooxygenase): repressible, systematic mutation set, Tet-regulated essential ORF strain collection; doxycycline represses expression PMID:16135527
- ERG26 (sterol-4-alpha-carboxylate 3-dehydrogenase (decarboxylating)): repressible, systematic mutation set, Tet-regulated essential ORF strain collection; doxycycline represses expression PMID:16135527
- ERG27 (3-keto-steroid reductase): repressible, systematic mutation set, Tet-regulated essential ORF strain collection; doxycycline represses expression PMID:16135527
- ERG29 (Erg29p): repressible, systematic mutation set, Tet-regulated essential ORF strain collection; doxycycline represses expression PMID:16135527
- ERG7 (lanosterol synthase ERG7): repressible, systematic mutation set, Tet-regulated essential ORF strain collection; doxycycline represses expression PMID:16135527
- ERG8 (phosphomevalonate kinase): repressible, systematic mutation set, Tet-regulated essential ORF strain collection; doxycycline represses expression PMID:16135527
- FAS2 (trifunctional fatty acid synthase subunit FAS2): repressible, systematic mutation set, Tet-regulated essential ORF strain collection; doxycycline represses expression PMID:16135527
- FCF1 (rRNA-processing protein FCF1): repressible, systematic mutation set, Tet-regulated essential ORF strain collection; doxycycline represses expression PMID:16135527
- FMN1 (riboflavin kinase): repressible, systematic mutation set, Tet-regulated essential ORF strain collection; doxycycline represses expression PMID:16135527
- FOL1 (trifunctional dihydropteroate synthetase/dihydrohydroxymethylpterin pyrophosphokinase/dihydroneopterin aldolase FOL1): repressible, systematic mutation set, Tet-regulated essential ORF strain collection; doxycycline represses expression PMID:16135527
- GLN4 (glutamine--tRNA ligase): repressible, systematic mutation set, Tet-regulated essential ORF strain collection; doxycycline represses expression PMID:16135527
- GPI11 (mannose-ethanolamine phosphotransferase GPI11): repressible, systematic mutation set, Tet-regulated essential ORF strain collection; doxycycline represses expression PMID:16135527
- HEM1 (5-aminolevulinate synthase): repressible, systematic mutation set, Tet-regulated essential ORF strain collection; doxycycline represses expression PMID:16135527
- HRR25 (serine/threonine protein kinase HRR25): repressible, systematic mutation set, Tet-regulated essential ORF strain collection; doxycycline represses expression PMID:16135527
- IFH1 (Ifh1p): repressible, systematic mutation set, Tet-regulated essential ORF strain collection; doxycycline represses expression PMID:16135527
- IQG1 (Iqg1p): repressible, systematic mutation set, Tet-regulated essential ORF strain collection; doxycycline represses expression PMID:16135527
- MCD4 (mannose-ethanolamine phosphotransferase MCD4): repressible, systematic mutation set, Tet-regulated essential ORF strain collection; doxycycline represses expression PMID:16135527
- MGE1 (mitochondrial nucleotide exchange factor MGE1): repressible, systematic mutation set, Tet-regulated essential ORF strain collection; doxycycline represses expression PMID:16135527
- MIM1 (Mim1p): repressible, systematic mutation set, Tet-regulated essential ORF strain collection; doxycycline represses expression PMID:16135527
- MLC1 (Mlc1p): repressible, systematic mutation set, Tet-regulated essential ORF strain collection; doxycycline represses expression PMID:16135527
- MOT1 (DNA-binding ATPase): repressible, systematic mutation set, Tet-regulated essential ORF strain collection; doxycycline represses expression PMID:16135527
- MRS6 (GTPase-activating protein MRS6): repressible, systematic mutation set, Tet-regulated essential ORF strain collection; doxycycline represses expression PMID:16135527
- MVD1 (diphosphomevalonate decarboxylase MVD1): repressible, systematic mutation set, Tet-regulated essential ORF strain collection; doxycycline represses expression PMID:16135527
- MYO2 (myosin 2): repressible, systematic mutation set, Tet-regulated essential ORF strain collection; doxycycline represses expression PMID:16135527
- NCP1 (NADPH--hemoprotein reductase): repressible, systematic mutation set, Tet-regulated essential ORF strain collection; doxycycline represses expression PMID:16135527
- NIP7 (ribosome biosynthesis protein NIP7): repressible, systematic mutation set, Tet-regulated essential ORF strain collection; doxycycline represses expression PMID:16135527
- NOP2 (rRNA (cytosine-C5-)-methyltransferase NOP2): repressible, systematic mutation set, Tet-regulated essential ORF strain collection; doxycycline represses expression PMID:16135527
- PAB1 (polyadenylate-binding protein): repressible, systematic mutation set, Tet-regulated essential ORF strain collection; doxycycline represses expression PMID:16135527
- PAM18 (Pam18p): repressible, systematic mutation set, Tet-regulated essential ORF strain collection; doxycycline represses expression PMID:16135527
- PAP1 (polynucleotide adenylyltransferase PAP1): repressible, systematic mutation set, Tet-regulated essential ORF strain collection; doxycycline represses expression PMID:16135527
- PET9 (ADP/ATP carrier protein PET9): repressible, systematic mutation set, Tet-regulated essential ORF strain collection; doxycycline represses expression PMID:16135527
- PFY1 (profilin): repressible, systematic mutation set, Tet-regulated essential ORF strain collection; doxycycline represses expression PMID:16135527
- PGA2 (Pga2p): repressible, systematic mutation set, Tet-regulated essential ORF strain collection; doxycycline represses expression PMID:16135527
- PRE1 (proteasome core particle subunit beta 4): repressible, systematic mutation set, Tet-regulated essential ORF strain collection; doxycycline represses expression PMID:16135527
- PRE3 (proteasome core particle subunit beta 1): repressible, systematic mutation set, Tet-regulated essential ORF strain collection; doxycycline represses expression PMID:16135527
- PRE5 (proteasome core particle subunit alpha 6): repressible, systematic mutation set, Tet-regulated essential ORF strain collection; doxycycline represses expression PMID:16135527
- PRE6 (proteasome core particle subunit alpha 4): repressible, systematic mutation set, Tet-regulated essential ORF strain collection; doxycycline represses expression PMID:16135527
- PRP31 (U4/U6-U5 snRNP complex subunit PRP31): repressible, systematic mutation set, Tet-regulated essential ORF strain collection; doxycycline represses expression PMID:16135527
- RET2 (coatomer subunit delta): repressible, systematic mutation set, Tet-regulated essential ORF strain collection; doxycycline represses expression PMID:16135527
- RPL18A (60S ribosomal protein eL18 RPL18A): repressible, systematic mutation set, Tet-regulated essential ORF strain collection; doxycycline represses expression PMID:16135527
- RPL28 (60S ribosomal protein uL15 RPL28): repressible, systematic mutation set, Tet-regulated essential ORF strain collection; doxycycline represses expression PMID:16135527
- RPN8 (proteasome regulatory particle lid subunit RPN8): repressible, systematic mutation set, Tet-regulated essential ORF strain collection; doxycycline represses expression PMID:16135527
- RPT2 (proteasome regulatory particle base subunit RPT2): repressible, systematic mutation set, Tet-regulated essential ORF strain collection; doxycycline represses expression PMID:16135527
- RPT4 (proteasome regulatory particle base subunit RPT4): repressible, systematic mutation set, Tet-regulated essential ORF strain collection; doxycycline represses expression PMID:16135527
- RRP40 (exosome non-catalytic core subunit RRP40): repressible, systematic mutation set, Tet-regulated essential ORF strain collection; doxycycline represses expression PMID:16135527
- RSC4 (Rsc4p): repressible, systematic mutation set, Tet-regulated essential ORF strain collection; doxycycline represses expression PMID:16135527
- RSC58 (Rsc58p): repressible, systematic mutation set, Tet-regulated essential ORF strain collection; doxycycline represses expression PMID:16135527
- RSC9 (Rsc9p): repressible, systematic mutation set, Tet-regulated essential ORF strain collection; doxycycline represses expression PMID:16135527
- SAM35 (SAM complex subunit SAM35): repressible, systematic mutation set, Tet-regulated essential ORF strain collection; doxycycline represses expression PMID:16135527
- SAM50 (SAM complex subunit SAM50): repressible, systematic mutation set, Tet-regulated essential ORF strain collection; doxycycline represses expression PMID:16135527
- SEC10 (exocyst subunit SEC10): repressible, systematic mutation set, Tet-regulated essential ORF strain collection; doxycycline represses expression PMID:16135527
- SEC13 (GTPase-activating protein SEC13): repressible, systematic mutation set, Tet-regulated essential ORF strain collection; doxycycline represses expression PMID:16135527
- SEC14 (phosphatidylinositol/phosphatidylcholine transfer protein SEC14): repressible, systematic mutation set, Tet-regulated essential ORF strain collection; doxycycline represses expression PMID:16135527
- SEC15 (Rab GTPase-binding exocyst subunit SEC15): repressible, systematic mutation set, Tet-regulated essential ORF strain collection; doxycycline represses expression PMID:16135527
- SEC17 (alpha-soluble NSF attachment protein SEC17): repressible, systematic mutation set, Tet-regulated essential ORF strain collection; doxycycline represses expression PMID:16135527
- SEC18 (AAA family ATPase SEC18): repressible, systematic mutation set, Tet-regulated essential ORF strain collection; doxycycline represses expression PMID:16135527
- SEC2 (guanine nucleotide exchange factor SEC2): repressible, systematic mutation set, Tet-regulated essential ORF strain collection; doxycycline represses expression PMID:16135527
- SEC20 (Sec20p): repressible, systematic mutation set, Tet-regulated essential ORF strain collection; doxycycline represses expression PMID:16135527
- SEC21 (coatomer subunit gamma): repressible, systematic mutation set, Tet-regulated essential ORF strain collection; doxycycline represses expression PMID:16135527
- SEC26 (coatomer subunit beta): repressible, systematic mutation set, Tet-regulated essential ORF strain collection; doxycycline represses expression PMID:16135527
- SEC27 (coatomer subunit beta'): repressible, systematic mutation set, Tet-regulated essential ORF strain collection; doxycycline represses expression PMID:16135527
- SEC3 (GTP-Rho binding exocyst subunit SEC3): repressible, systematic mutation set, Tet-regulated essential ORF strain collection; doxycycline represses expression PMID:16135527
- SEC31 (Sec31p): repressible, systematic mutation set, Tet-regulated essential ORF strain collection; doxycycline represses expression PMID:16135527
- SEC4 (Rab family GTPase SEC4): repressible, systematic mutation set, Tet-regulated essential ORF strain collection; doxycycline represses expression PMID:16135527
- SEC5 (exocyst subunit SEC5): repressible, systematic mutation set, Tet-regulated essential ORF strain collection; doxycycline represses expression PMID:16135527
- SEC53 (phosphomannomutase SEC53): repressible, systematic mutation set, Tet-regulated essential ORF strain collection; doxycycline represses expression PMID:16135527
- SEC61 (translocon subunit SEC61): repressible, systematic mutation set, Tet-regulated essential ORF strain collection; doxycycline represses expression PMID:16135527
- SEC63 (protein-transporting protein SEC63): repressible, systematic mutation set, Tet-regulated essential ORF strain collection; doxycycline represses expression PMID:16135527
- SEC65 (RNA-binding signal recognition particle subunit SEC65): repressible, systematic mutation set, Tet-regulated essential ORF strain collection; doxycycline represses expression PMID:16135527
- SEC8 (exocyst subunit SEC8): repressible, systematic mutation set, Tet-regulated essential ORF strain collection; doxycycline represses expression PMID:16135527
- SED5 (t-SNARE syntaxin): repressible, systematic mutation set, Tet-regulated essential ORF strain collection; doxycycline represses expression PMID:16135527
- SIT4 (type 2A-related serine/threonine-protein phosphatase SIT4): repressible, systematic mutation set, Tet-regulated essential ORF strain collection; doxycycline represses expression PMID:16135527
- SLD7 (Sld7p): repressible, systematic mutation set, Tet-regulated essential ORF strain collection; doxycycline represses expression PMID:16135527
- SLY1 (syntaxin-binding protein): repressible, systematic mutation set, Tet-regulated essential ORF strain collection; doxycycline represses expression PMID:16135527
- SPB4 (ATP-dependent RNA helicase SPB4): repressible, systematic mutation set, Tet-regulated essential ORF strain collection; doxycycline represses expression PMID:16135527
- SPC34 (Spc34p): repressible, systematic mutation set, Tet-regulated essential ORF strain collection; doxycycline represses expression PMID:16135527
- SRB6 (Srb6p): repressible, systematic mutation set, Tet-regulated essential ORF strain collection; doxycycline represses expression PMID:16135527
- SRP101 (signal recognition particle receptor subunit alpha): repressible, systematic mutation set, Tet-regulated essential ORF strain collection; doxycycline represses expression PMID:16135527
- SRP102 (Signal recognition particle receptor subunit beta): repressible, systematic mutation set, Tet-regulated essential ORF strain collection; doxycycline represses expression PMID:16135527
- SRP14 (RNA-binding signal recognition particle subunit SRP14): repressible, systematic mutation set, Tet-regulated essential ORF strain collection; doxycycline represses expression PMID:16135527
- SRP21 (signal recognition particle subunit SRP21): repressible, systematic mutation set, Tet-regulated essential ORF strain collection; doxycycline represses expression PMID:16135527
- SRP68 (signal recognition particle subunit SRP68): repressible, systematic mutation set, Tet-regulated essential ORF strain collection; doxycycline represses expression PMID:16135527
- SRP72 (signal recognition particle subunit SRP72): repressible, systematic mutation set, Tet-regulated essential ORF strain collection; doxycycline represses expression PMID:16135527
- TOM22 (Tom22p): repressible, systematic mutation set, Tet-regulated essential ORF strain collection; doxycycline represses expression PMID:16135527
- TRM112 (RNA methylation protein TRM112): repressible, systematic mutation set, Tet-regulated essential ORF strain collection; doxycycline represses expression PMID:16135527
- TRS120 (TRAPPII-specific subunit TRS120): repressible, systematic mutation set, Tet-regulated essential ORF strain collection; doxycycline represses expression PMID:16135527
- TRS20 (TRAPP subunit TRS20): repressible, systematic mutation set, Tet-regulated essential ORF strain collection; doxycycline represses expression PMID:16135527
- TUB4 (gamma-tubulin): repressible, systematic mutation set, Tet-regulated essential ORF strain collection; doxycycline represses expression PMID:16135527
- UBA1 (E1 ubiquitin-activating protein UBA1): repressible, systematic mutation set, Tet-regulated essential ORF strain collection; doxycycline represses expression PMID:16135527
- UFD1 (polyubiquitin-binding protein UFD1): repressible, systematic mutation set, Tet-regulated essential ORF strain collection; doxycycline represses expression PMID:16135527
- USE1 (SNAP receptor USE1): repressible, systematic mutation set, Tet-regulated essential ORF strain collection; doxycycline represses expression PMID:16135527
- YAH1 (adrenodoxin): repressible, systematic mutation set, Tet-regulated essential ORF strain collection; doxycycline represses expression PMID:16135527
- YIP1 (transporter YIP1): repressible, systematic mutation set, Tet-regulated essential ORF strain collection; doxycycline represses expression PMID:16135527
- YNL150W: repressible, systematic mutation set, Tet-regulated essential ORF strain collection; doxycycline represses expression PMID:16135527
- YTH1 (cleavage polyadenylation factor RNA-binding subunit YTH1): repressible, systematic mutation set, Tet-regulated essential ORF strain collection; doxycycline represses expression PMID:16135527
- ZIM17 (Zim17p): repressible, systematic mutation set, Tet-regulated essential ORF strain collection; doxycycline represses expression PMID:16135527
